Set: GOBP_MITOTIC_DNA_REPLICATION
Species: Mus musculus
Database: MSigDB 2026.2.Mm, GO biological process
Description: mitotic DNA replication
Exact source: GO:1902969

Members (20):
Brca2, Recql5, Cdc45, Pcna, Lig1, Mcm3, Pola1, Tk1, Fzr1, Mcm6, Cdt1, Rad51, Cdk2, Mcm4, Fgfr1, Gins1, Zmpste24, Mcm2, Gmnn, Cdk1
